# YOHIMBINE HYDROCHLORIDE

Organism: Homo sapiens
Source: DSigDB
Evidence: PubChem bioassay activity

Targets (4):
- DRD2 (dopamine receptor D2)
- ABCB1 (ATP binding cassette subfamily B member 1)
- KCNH2 (potassium voltage-gated channel subfamily H member 2): Potency 11.2202 uM
- DRD3 (dopamine receptor D3)
